Organism: Homo sapiens
Source: Enrichr library ARCHS4 TFs Coexp
Set type: genes whose expression correlates most with the named gene across public RNA-seq samples
Resource: http://amp.pharm.mssm.edu/archs4

Genes (299):
PPP2R5B JPH4 PPP2R2C APLP1 AC255361.1 CHN1 SCN1B SLC17A7 KCNA2 IQSEC2 NGEF TTBK1 SMIM10L2A AGAP3 DNAJB2 SEPTIN5 ATP6V0E2 BRSK2 STX1B ADGRL1 MAPK8IP2 SREBF2 SLC6A7 FAIM2 ARNT2
VAMP2 TMEM59L CLIP3 APBB1 SYN2 ZC3H7B GABRD SEPTIN4 HAPLN4 TPPP TLE5 GNG7 PITPNM3 OLFM1 RP5-1187M17.10 UNC13A VXN GRIN2C KIF3C KCNJ4 SYT1 NCS1 PPFIA3 PTK2B DGKZ
MAP3K10 ADAM11 PCDHGC5 MAPRE3 CPNE6 SPTBN4 IQSEC1 MAP1A CHD5 PNMA3 PLEKHB1 SYNGAP1 SRCIN1 LMTK1 RUNDC3A PHF24 ATP2B3 ARHGEF25 LMTK3 HPCA PI4KA YWHAG DLG4 SMIM43 PIP4K2B
YWHAH GNAO1 EPB41L1 IDS RAB11FIP4 RPH3A DNAJC6 SCN2B CRTC1 KCNQ2 B3GAT1 NRGN ITPK1 CBX7 AGAP2 SH3GLB2 ABCA2 SPOCK2 UNC5A SLC6A17 CALM3 PHYHIP NCDN AK5 ANKRD24
TATDN2 PIP5K1C ATXN7L3 RBFOX1 PRKAR1B ANKRD34A STX1A SETP17 RIMS3 TUBB4A ADCY1 PLEKHM2 KCNS1 TNK2 DUSP8 CDH22 KCTD2 CASKIN1 GABBR1 IGSF8 RNF208 TNPO2 DDN KNDC1 RAB3A
RAB6B DIRAS1 RAPGEF4 CA11 SHANK1 VAMP1 FAM163B SYP KIFC2 AIFM3 PPP1R9B TMEM130 NRXN2 PPP3R1 SV2A CDK5R2 PRKCE CAMKK2 SNAP91 PAQR6 DNM1 SULT4A1 MTURN SLC12A5 SLC22A17
PPFIA4 STMN3 GALNT17 HPCAL4 SNCB CPLX2 DLGAP1 ADORA1 CAMK2B SEPTIN3 TSPAN7 CHRM1 SYNGR1 GRM4 ZNF365 KCNJ9 BTBD2 KIF1A KCNAB2 KCNA1 BRSK1 MAPK8IP1 FAM219A PNMA8B PRKCZ
CACNA1I BSN KLC2 MCF2L NAPB SEPTIN8 DIRAS2 LGI3 CACNG3 SYN1 TMEM151B KIF5A PDXP MAG NDRG4 NISCH GAS7 CCK RAP1GAP GABRA6 GABRA1 SBF1 IQSEC3 CNTNAP1 BCL2L2
CPLX1 TOM1L2 LRTM2 SPRYD3 FBXO2 ARHGDIG JPH3 ARHGEF4 PRKCB MAPT KIAA0513 TMOD2 SYT7 DCTN1 SNAP25 MADD SLC8A2 MPPED1 THRA HCN2 PRRT1 SPTBN2 SH3GL2 ATP1A3 MGAT3
TOLLIP GDI1 SNPH EPHB6 GOLGA7B CAMTA2 DOCK3 MTSS2 SLC25A22 NDRG2 GPR162 KCNC3 ADGRB2 OPCML CEND1 CALY RASGRF1 TSPOAP1 RIMS4 WBP2 CALM1 KCNT1 CADM3 ATN1 GNB1
KCNH3 ACAP3 ADAM22 ABR ARF3 PTGDS CAMKK1 DLGAP3 ATP2B2 FAM168A TEF MINK1 SPTAN1 PRRT2 MAPK8IP3 SOHLH1 NYAP1 CAMK2A CAMK2N1 LYNX1 CLSTN1 HRH3 ASPNAT NPTX1 CABP1
ENO2 MGAT5B ITPKA SLC25A23 SCAMP5 SV2B ABHD8 GIT1 NPTXR ATP13A2 VSNL1 NSMF FAM131B PPP1R16B NXPH3 CLSTN3 PDZD4 KCNC1 STXBP1 PSD CIC PACSIN1 PKD1 TMEM151A

Set: FBXO41 human tf ARCHS4 coexpression
